Organism: Caenorhabditis elegans
Source: WormEnrichr library Coexpression Predicted GO Biological Process 2018
Set type: genes predicted for the term from their co-expression with genes already linked to it

Genes (182):
vha-7 msh-2 chl-1 smgl-2 sqv-2 zif-1 atx-3 kca-1 rtel-1 asfl-1 cgh-1 cpg-1 hrde-1 dna-2 inx-22 cdc-25.1 drp-1 prg-1 cye-1 rrf-3 polq-1 hcp-1 par-4 puf-8 zipt-7.1
rpl-11.1 tdpt-1 sdha-2 zyg-11 smg-8 tbcd-1 nmy-2 rict-1 npp-14 cpb-1 mel-28 zwl-1 wee-1.3 hat-1 immt-2 ufd-3 htp-3 plk-1 spd-5 ooc-3 cyp-31A3 exo-3 hcp-4 tbc-20 npp-15
ari-1.4 abi-1 F52B5.2 cku-70 coh-4 rga-3 gfat-2 swah-1 spd-1 tdc-1 tim-1 glp-1 tbc-2 npp-9 C01F1.6 usip-1 cep-1 gla-3 mlst-8 K12D12.5 npp-6 cpb-3 ints-2 hxk-1 xpf-1
spn-4 ani-2 daf-18 pold-1 him-3 cas-2 lex-1 orc-1 cec-10 dro-1 mut-14 fsn-1 egg-5 xpc-1 mex-1 hira-1 hcp-2 pup-2 sinh-1 cdt-2 snpc-1.2 him-6 rnp-8 marc-3 mut-7
cpar-1 K04C1.5 rpn-2 him-1 smc-4 hop-1 ima-1 mre-11 puf-3 cyp-31A2 rod-1 egg-4 F26F2.7 F25G6.9 top-3A F52C6.3 cpg-2 mrp-4 C17G10.1 scc-1 met-2 msh-6 Y57A10A.31 nfx-1 aka-1
such-1 sun-1 mex-5 oma-2 nish-1 efa-6 icp-1 hpo-9 wago-4 puf-5 nse-1 hmg-12 sart-3 uba-1 samp-1 mrp-7 gld-3 dog-1 T05H10.1 pgap-1 acly-2 ZK973.1 zyg-9 plk-2 uba-2
ntl-2.2 msh-5 rpn-5 cin-4 let-99 pole-1 rcor-1 ima-2 T24C4.5 glh-2 wrn-1 tpp-2 ego-1 gld-1 rpt-1 cdc-48.1 sep-1 clk-2 sqv-5 elli-1 prde-1 polh-1 ced-3 ocrl-1 klp-19
nos-1 rme-2 sqv-1 ect-2 chin-1 fem-3 ife-3

Gene list: nucleotide-excision repair, DNA incision (GO:0033683)
